Disease: Melancholia
Species: Homo sapiens
Database: DisGeNET, curated associations
UMLS: C0025193
Class: Mental or Behavioral Dysfunction

Associated genes (41):
- SLC6A4 (solute carrier family 6 member 4): score 0.54; CTD, PSYGENET; 9 papers
- BDNF (brain derived neurotrophic factor): score 0.35; CTD; 2 papers
- CRH (corticotropin releasing hormone): score 0.31; CTD; 2 papers
- NR3C1 (nuclear receptor subfamily 3 group C member 1): score 0.31; CTD; 1 papers
- POMC (proopiomelanocortin): score 0.31; CTD; 1 papers
- ADORA2A (adenosine A2a receptor): score 0.30; CTD; 1 papers
- ALB (albumin): score 0.30; CTD; 1 papers
- CNR2 (cannabinoid receptor 2): score 0.30; CTD; 1 papers
- CSF3 (colony stimulating factor 3): score 0.30; CTD; 1 papers
- DRD5 (dopamine receptor D5): score 0.30; CTD; 1 papers
- ACSL4 (acyl-CoA synthetase long chain family member 4): score 0.30; CTD; 1 papers
- FGF2 (fibroblast growth factor 2): score 0.30; CTD; 1 papers
- FGFR1 (fibroblast growth factor receptor 1): score 0.30; CTD; 1 papers
- FTH1 (ferritin heavy chain 1): score 0.30; CTD; 1 papers
- FTL (ferritin light chain): score 0.30; CTD; 1 papers
- GLO1 (glyoxalase I): score 0.30; CTD; 1 papers
- GNB1 (G protein subunit beta 1): score 0.30; CTD; 1 papers
- GSK3A (glycogen synthase kinase 3 alpha): score 0.30; CTD; 1 papers
- GSK3B (glycogen synthase kinase 3 beta): score 0.30; CTD; 2 papers
- HTR7 (5-hydroxytryptamine receptor 7): score 0.30; CTD; 1 papers
- IFNA2 (interferon alpha 2): score 0.30; CTD; 4 papers
- IL6 (interleukin 6): score 0.30; CTD; 1 papers
- KCNK2 (potassium two pore domain channel subfamily K member 2): score 0.30; CTD; 1 papers
- MIF (macrophage migration inhibitory factor): score 0.30; CTD; 1 papers
- MTHFR (methylenetetrahydrofolate reductase): score 0.30; CTD; 1 papers
- NOS1 (nitric oxide synthase 1): score 0.30; CTD; 1 papers
- NPY (neuropeptide Y): score 0.30; CTD; 2 papers
- NPY1R (neuropeptide Y receptor Y1): score 0.30; CTD; 1 papers
- PON1 (paraoxonase 1): score 0.30; CTD; 1 papers
- RELN (reelin): score 0.30; CTD; 1 papers
- PTGS2 (prostaglandin-endoperoxide synthase 2): score 0.30; CTD; 1 papers
- S100A10 (S100 calcium binding protein A10): score 0.30; CTD; 1 papers
- SELP (selectin P): score 0.30; CTD; 1 papers
- SNAP25 (synaptosome associated protein 25): score 0.30; CTD; 1 papers
- SOD1 (superoxide dismutase 1): score 0.30; CTD; 1 papers
- TG (thyroglobulin): score 0.30; CTD; 1 papers
- CADM1 (cell adhesion molecule 1): score 0.30; CTD; 1 papers
- DISC1 (DISC1 scaffold protein): score 0.30; CTD; 1 papers
- GHRL (ghrelin and obestatin prepropeptide): score 0.30; CTD; 1 papers
- DIXDC1 (DIX domain containing 1): score 0.30; CTD; 1 papers
- TPH2 (tryptophan hydroxylase 2): score 0.30; CTD; 1 papers
